# Endochondral Ossification

Organism: Mus musculus
Source: miEAA, miRPathDB WikiPathways mature

microRNAs (17):
mmu-miR-133a-3p, mmu-miR-146a-5p, mmu-miR-155-5p, mmu-miR-17-3p, mmu-miR-1a-3p, mmu-miR-20b-5p, mmu-miR-21a-5p, mmu-miR-23a-3p, mmu-miR-27a-3p, mmu-miR-29a-3p, mmu-miR-29b-2-5p, mmu-miR-29b-3p, mmu-miR-3090-5p, mmu-miR-346-3p, mmu-miR-3963, mmu-miR-499-5p, mmu-miR-714
